Organism: Sus scrofa
Source: Gene Ontology annotations
Aspect: molecular function
Evidence codes: IBA biological aspect of ancestor; IEA electronic annotation; ISS sequence or structural similarity

Genes annotated directly (1):
- OXTR: enables, IEA; IBA; ISS

GO term: oxytocin receptor activity
Combining with oxytocin to initiate a change in cell activity.
Identifier: GO:0004990
Parent terms: is a G protein-coupled peptide receptor activity
